# SLC30A5

Organism: Homo sapiens
Source: miEAA, NPInter mature

microRNAs (32):
hsa-miR-374c-5p, hsa-miR-1324, hsa-miR-3183, hsa-miR-519b-3p, hsa-miR-205-3p, hsa-miR-150-3p, hsa-miR-1271-5p, hsa-miR-519a-3p, hsa-miR-522-3p, hsa-miR-3126-3p, hsa-miR-532-3p, hsa-miR-1321, hsa-miR-96-3p, hsa-miR-6835-3p, hsa-miR-877-3p, hsa-miR-523-3p, hsa-miR-1273c, hsa-miR-30c-2-3p, hsa-miR-3175, hsa-miR-182-3p, hsa-miR-518e-3p, hsa-miR-143-3p, hsa-miR-3166, hsa-miR-140-3p, hsa-miR-519c-3p,
hsa-miR-3065-3p, hsa-miR-3161, hsa-miR-361-3p, hsa-miR-655-3p, hsa-miR-30c-1-3p, hsa-miR-3162-5p, hsa-miR-4270
